# mRNA CDS binding

Organism: Sus scrofa
Source: Gene Ontology annotations
Aspect: molecular function
Evidence codes: IBA biological aspect of ancestor; IEA electronic annotation

Binding to an mRNA molecule coding sequence (CDS).

Genes annotated directly (2):
- UNK (unk zinc finger): enables, IBA; IEA
- PRRC2A (proline rich coiled-coil 2A): enables, IEA

Identifier: GO:1990715
Synonyms: mRNA coding region binding; mRNA coding sequence binding
Parent terms: is a mRNA binding
